anaphase-promoting complex-dependent catabolic process
Candida albicans SC5314, Gene Ontology annotations

The chemical reactions and pathways resulting in the breakdown of a protein or peptide by hydrolysis of its peptide bonds, initiated by the covalent attachment of ubiquitin, with ubiquitin-protein ligation catalyzed by the anaphase-promoting complex, and mediated by the proteasome.

Identifier: GO:0031145
Synonyms: anaphase-promoting complex-dependent proteasomal ubiquitin-dependent protein breakdown; anaphase-promoting complex-dependent proteasomal ubiquitin-dependent protein catabolic process; anaphase-promoting complex-dependent proteasomal ubiquitin-dependent protein catabolism; anaphase-promoting complex-dependent proteasomal ubiquitin-dependent protein degradation; APC-dependent proteasomal ubiquitin-dependent protein catabolic process; APC-dependent proteasomal ubiquitin-dependent protein catabolism
Parent terms: is a proteasome-mediated ubiquitin-dependent protein catabolic process
Aspect: biological process
Evidence codes: IBA biological aspect of ancestor; IEA electronic annotation

Genes annotated directly (4):
- CAALFM_CR03560WA (uncharacterized protein): acts upstream of or within, IEA
- CDH1 (Cdh1p): acts upstream of or within, IEA | involved in, IBA
- CAALFM_C602300CA (uncharacterized protein): acts upstream of or within, IEA
- CAALFM_C304870WA (uncharacterized protein): acts upstream of or within, IEA | involved in, IBA

Genes annotated directly: involved in, IBA (7):
- CAALFM_C405220CA (anaphase promoting complex subunit 5)
- CDC20 (ubiquitin-protein transferase activating protein)
- APC1 (anaphase promoting complex subunit 1)
- CDC27 (anaphase promoting complex subunit)
- CAALFM_C500060CA (anaphase promoting complex subunit 4)
- CDC23 (anaphase promoting complex subunit)
- CAALFM_C405340WA (anaphase promoting complex subunit)
